multiple endocrine neoplasia type 2B
Homo sapiens, Alliance of Genome Resources disease annotations

A multiple endocrine neoplasia characterized by medullary thyroid carcinoma, pheochromocytoma, multiple mucosal neuromas and intestinal ganglioneuromas, and often a marfanoid habitus and other skeletal abnormalities.

Identifier: DOID:10016
Synonyms: MEA 2b; MEA IIb; MEN 2b; MEN2b; MEN 3; MEN IIb
Parent terms: is a autosomal dominant disease; is a multiple endocrine neoplasia
Evidence codes: IAGP association of genotype and phenotype; IEA electronic annotation

Associated genes (1):
- RET (ret proto-oncogene): implicated via orthology, IEA based on Ret (Dme), Ret (Mmu) | implicated, IAGP
